Organism: Homo sapiens
Source: GenCC gene-disease validity submissions

Genes (1):
- CERKL (CERK like autophagy regulator): definitive (autosomal recessive, ClinGen) PMID:14681825 PMID:18055789

Disease: CERKL-related retinopathy
Identifier: MONDO:0800401
